larval serotonergic IP neuron
Drosophila melanogaster, Alliance of Genome Resources curated wild-type expression

Larval serotonergic neuron whose cell body is located in the inferior protocerebrum, adjacent to the esophagus aperture. There are approximately three cells in this cluster.

Identifier: FBbt:00110936
Parent terms: is a serotonergic IP neuron; is a larval serotonergic neuron; is a larval CNS neuron

Genes expressed here (1):
- SerT (Serotonin transporter): (third instar larval stage, RNA in situ) PMID:21314480; (third instar larval stage, immunohistochemistry) PMID:21314480
